microRNA set: Hebp2
Species: Mus musculus
Database: miEAA, miRTarBase mature

microRNAs (1):
mmu-miR-124-3p
